GO term: positive regulation of septation initiation signaling
Species: Nakaseomyces glabratus CBS 138
Database: Gene Ontology annotations
Description: Any process that activates or increases the frequency, rate or extent of septation initiation signaling.
Identifier: GO:0031031
Synonyms: positive regulation of septation initiation network; positive regulation of septation initiation signalling; up regulation of septation initiation signaling; up-regulation of septation initiation signaling; upregulation of septation initiation signaling
Parent terms: is a regulation of septation initiation signaling; is a positive regulation of small GTPase mediated signal transduction
Regulates: positively regulates septation initiation signaling
Aspect: biological process
Evidence codes: IEA electronic annotation

Genes annotated directly: acts upstream of or within, IEA (4):
CAGL0G02805g CAGL0H07535g CAGL0I09064g CAGL0J11638g
